PMC10181312__F2
Homo sapiens, Harmonizome dataset PFOCR Pathway Figure Associations 2024

Circadian clock system involved in regulating photoperiodic flowering in Arabidopsis, soybean, and rice (Pathway Figure Optical Character Recognition, )

Study: PMC10181312
Link: https://pfocr.wikipathways.org/figures/PMC10181312__F2.html
Set type: pathway
Association: protein-pathway associations extracted from figures in published literature
Measurement: association by literature curation

Genes (7):
- PRR7 (proline rich 7, synaptic)
- PRR9 (proline rich 9)
- PRR5 (proline rich 5)
- EHD1 (EH domain containing 1)
- RFT1 (RFT1 glycolipid translocator homolog)
- COP1 (COP1 E3 ubiquitin ligase)
- ELF3 (E74 like ETS transcription factor 3)
